Organism: Homo sapiens
Source: CellMarker 2.0
Tissue: Ovary
Condition: normal

Marker genes (3):
- CD69 (CD69 molecule): experiment (PMID 35427494)
- HNF1A (HNF1 homeobox A): reported as TCF1; experiment (PMID 35427494)
- ITGAE (integrin subunit alpha E): reported as CD103; experiment (PMID 35427494)

Cell type: Tissue resident memory-like T cell, Ovary
Papers: Ovarian cancer immunogenicity is governed by a narrow subset of progenitor tissue-resident memory T cells. Cancer cell 2022 (PMID 35427494)
